Organism: Homo sapiens
Source: ChEA3, ENCODE ChIP-seq library
Content: genes bound by the factor in one ENCODE ChIP-seq experiment

Putative targets (2054):
AAAS, AADAT, AANAT, AARS2, ABCA15P, ABCA17P, ABCA2, ABCA3, ABCB10, ABCB8, ABCC10, ABCC5, ABCD2, ABCD4, ABCE1, ABHD5, ABHD6, ABHD8, ABI1, ABLIM3, ABR, ACBD5, ACCS, ACKR3, ACOT11,
ACOT13, ACOX1, ACTL10, ACTL8, ACVR1C, ACYP2, ADAM17, ADAM30, ADAM32, ADAMTS1, ADAMTS17, ADAMTS7, ADCK5, ADCYAP1, ADD2, ADGRG3, ADM, ADORA2B, ADPRS, ADRA1B, ADRA2A, ADRM1, ADSS2, AFF1, AFMID,
AGAP2-AS1, AGBL3, AGFG1, AGO1, AHCYL1, AK9, AKAP1, AKAP8L, AKR1B1, ALAD, ALCAM, ALDH7A1, ALG10, ALG13, ALG3, ALG5, ALKBH2, ALKBH5, ALOX12P2, ALOXE3, ALPL, ANKK1, ANKRD10, ANKRD13D, ANKRD18A,
ANKRD18DP, ANKRD2, ANKRD20A2P, ANKRD20A3P, ANKRD20A4P, ANKRD30BL, ANKRD31, ANKRD36, ANKRD39, ANKRD46, ANKRD52, ANKRD6, ANKRD63, ANKS6, ANO3, ANO6, ANP32B, ANTXR1, ANXA2P2, ANXA5, AOX1, AP2A2, AP3M2, AP3S1, AP4B1,
AP4E1, APBA3, APBB2, API5, APOL2, APOO, APP, AQR, ARHGAP22, ARHGAP27, ARHGAP40, ARHGAP42, ARHGEF16, ARHGEF2, ARID5A, ARL2, ARL2-SNX15, ARL4A, ARL6IP1, ARL8B, ARMC5, ARPC1A, ARPC3, ARSA, ARSK,
ARV1, ASB6, ASB8, ASF1A, ASF1B, ASNSD1, ATAD1, ATAD2B, ATG16L1, ATG16L2, ATM, ATMIN, ATN1, ATP5ME, ATP5MK, ATP6V0D1, ATP6V0E2, ATP6V1D, ATP6V1G2, ATP7A, ATXN3, AURKAIP1, B3GALNT2, B3GALT4, B3GLCT,
B4GALNT1, BACE1, BACE2, BAG1, BAIAP2L1, BAK1, BAMBI, BANK1, BARX2, BATF2, BAZ1B, BBS10, BBS12, BBS5, BCAS4, BCL2L1, BCL7C, BCO2, BCR, BCRP2, BDH2, BECN1, BEND3, BICDL3P, BIK,
BIRC2, BLOC1S3, BMF, BNIP1, BNIP3L, BOD1L1, BOLA3, BOLA3-DT, BOLL, BPGM, BPTF, BRAT1, BRWD1, BRWD3, BTBD17, BTBD18, BTC, BTD, BYSL, C1QBP, C1QL4, C1R, C1RL, C1S, C2CD3,
C2CD5, CA13, CAB39, CAB39L, CABP1, CACNA1C, CACNG7, CADM1, CALB2, CALHM5, CALM2, CAMK1D, CAMK2D, CAMLG, CAMTA2, CAPN1, CAPN5, CAPN7, CARM1, CARMIL2, CASD1, CASP10, CASP2, CASP6, CASP7,
CASTOR3P, CATSPER4, CATSPERD, CATSPERG, CATSPERT, CBLL1, CBLN2, CBR4, CCBE1, CCDC107, CCDC110, CCDC124, CCDC127, CCDC142, CCDC144A, CCDC144BP, CCDC144CP, CCDC144NL, CCDC149, CCDC163, CCDC59, CCDC6, CCDC63, CCDC7, CCDC83,
CCDC87, CCDC90B, CCL8, CCNL2, CCPG1, CCR1, CD24, CD274, CD276, CD55, CD80, CD8A, CDC25B, CDC37L1, CDC42BPG, CDC42SE1, CDC73, CDCA8, CDH11, CDIPT, CDK17, CDK3, CDK5RAP3, CDKN2B, CDKN2D,
CDKN3, CDS2, CEBPA, CEBPB, CELF1, CEMIP, CEMIP2, CENPA, CENPB, CENPF, CENPS, CENPS-CORT, CEP120, CEP126, CEP135, CEP85, CERCAM, CES3, CETN4P, CFAP184, CFAP251, CFAP58, CFL1P1, CGB1, CGB2,
CGRRF1, CHAC2, CHCHD6, CHD1L, CHD9, CHGB, CHMP4A, CHMP5, CHST11, CIAO3, CIB2, CILK1, CISD3, CISH, CLCF1, CLDN1, CLDN6, CLGN, CLIP3, CLOCK, CLPB, CLTA, CLTB, CLU, CLUL1,
CMPK1, CNEP1R1, CNIH1, CNNM3, CNNM4, CNPY1, COBLL1, COCH, COG2, COG3, COG8, COIL, COL13A1, COL21A1, COL23A1, COL6A4P1, COL8A2, COLEC11, COMMD8, COMTD1, COPS4, COQ10A, CORO1C, COX7B, CPE,
CPEB3, CPNE4, CPS1-IT1, CPSF1, CR2, CRABP2, CRACR2A, CRBN, CREB3L4, CREB5, CREG2, CREM, CRKL, CRLF3, CRYBB2P1, CSDE1, CSK, CSNK1G1, CSNK2A2, CSPP1, CSRNP3, CSRP2, CSTF3, CT45A1, CT45A6,
CT62, CTDSPL2, CTPS1, CTRL, CUL5, CUX1, CXADR, CXCL2, CXCL3, CXCL5, CYB561, CYB561D1, CYB5R4, CYP20A1, CYP4V2, CYRIB, DAB2, DAGLA, DAPK2, DAPK3, DCAF17, DCC, DCLRE1B, DCTN1, DCTPP1,
DCXR, DDOST, DDX18, DDX20, DDX21, DDX46, DDX47, DDX55, DECR1, DECR2, DEF6, DEF8, DEFB123, DEK, DENND1C, DENND4B, DENND6B, DENR, DET1, DGAT1, DGKA, DHRS13, DHRS7, DHTKD1, DHX34,
DHX8, DIAPH1, DIP2B, DIRAS2, DIRC3, DKK1, DLC1, DLGAP1-AS1, DMAC2, DNAJC11, DNLZ, DNM1, DNMBP, DNMT3A, DOC2GP, DOCK6, DOP1A, DPEP3, DPH7, DPP8, DPP9, DPY19L1, DRC2, DTD1, DTWD2,
DTX4, DUSP11, DUSP18, DUSP23, DYNC1LI2, DYNC2H1, DYNLL1, E2F1, EARS2, ECD, ECE2, ECHDC2, ECI1, EDAR, EDN1, EDN2, EEF2K, EEIG2, EFHD1, EHD1, EHD2, EHD3, EHD4, EI24, EID2,
EID2B, EIF1B, EIF1B-AS1, EIF2B4, EIF2B5, EIF2D, EIF2S1, EIF3F, EIF3G, EIF4EBP3, EIF5, EIF5B, ELAVL4, ELL3, ELMO1, ELMOD2, ELOVL2, ELOVL7, ELP1, EMC9, EME2, EML3, ENDOG, ENOSF1, ENOX1,
EOMES, EP400, EPB41L4A-AS1, EPC2, EPHB1, EPRS1, ERBB3, ERC2, ERCC4, ERLIN2, ERMN, ERMP1, ERP29, ESPL1, ESR1, ESS2, ETFDH, ETS2, EVC, EXD1, EXD3, EXO1, EXOG, EXOSC6, EXT2,
EXTL3, F2R, F5, FA2H, FABP5, FADS1, FAF1, FAF2, FAM111A, FAM133B, FAM149B1, FAM151B, FAM162A, FAM171A2, FAM193B, FAM199X, FAM225A, FAM225B, FAM234A, FAM32A, FAM3C, FAM47E-STBD1, FAM50B, FAM66B, FAM66C,
FAM76A, FAM89B, FAM8A1, FANCI, FANK1, FAR1, FASN, FBLN1, FBXL7, FBXL8, FBXO34, FBXO38, FBXO4, FBXO42, FBXO43, FBXO6, FBXO7, FBXW5, FCHO2, FCHSD2, FDX1, FDXACB1, FGD6, FGF8, FGFBP2,
FGFR4, FHIP2A, FIBCD1, FIBP, FIG4, FITM2, FLNB, FLRT3, FLT3LG, FLVCR2, FMNL3, FNDC1, FNTB, FOXA3, FRA10AC1, FRAS1, FRG1, FRG1BP, FRMD3, FRMD5, FRS3, FRY, FTCDNL1, FTSJ3, FUCA1,
FUNDC1, FUZ, FXN, FXR1, FXR2, FXYD7, FZD5, G3BP1, GAA, GAB1, GABRA5, GAL3ST4, GALK1, GALNT14, GALNT16, GALNT18, GALNT4, GALT, GAMT, GAPVD1, GATA6, GATAD1, GATB, GBX2, GCFC2,
GCHFR, GCLM, GDE1, GDF15, GDF7, GDPD1, GDPD2, GEM, GEMIN4, GFM1, GFOD1, GGACT, GGNBP1, GGT7, GH1, GHITM, GHR, GINS4, GJC3, GLB1L3, GLIPR1L1, GLIPR1L2, GLOD5, GLUD2, GMFB,
GMIP, GMPS, GNAI1, GNAS, GNPTAB, GOLPH3L, GOLT1A, GOSR1, GOT2, GPAT4, GPATCH2, GPER1, GPHA2, GPKOW, GPR156, GPR160, GPR3, GPR37L1, GPRC5A, GPRIN1, GPSM2, GRAMD1C, GRIK4, GRIN3B, GRK2,
GRPR, GRWD1, GSS, GSTA4, GSTM4, GSTP1, GSTZ1, GTF2I, GTPBP10, GUCY1B1, GUCY2EP, GUK1, GULP1, GUSBP1, GUSBP4, GYG1, GYS1, H1-1, H2AC25, H2AC8, H2AZ2, H3C3, H3C6, H4C3, H6PD,
HACL1, HAPLN2, HASPIN, HAUS6, HAUS7, HAX1, HBEGF, HBQ1, HCG11, HCN1, HCN3, HDDC3, HEBP2, HECTD1, HERC5, HERC6, HGF, HIBCH, HIC1, HIF1A, HIF1AN, HINT3, HLCS, HM13, HMSD,
HNRNPU, HNRNPUL1, HOMER3, HOOK2, HOXA10, HOXA5, HOXB5, HOXC10, HPCA, HPCAL1, HPD, HPS6, HS1BP3, HS3ST1, HSD17B6, HSD3B7, HSF2, HSPA2, HTR1E, HTR7, HYCC1, HYOU1, IARS1, IBA57, IDE,
IDH1, IDUA, IER2, IER3, IFFO1, IFI35, IFI6, IFIH1, IFT38, IFT46, IGBP1, IGF1, IGFBP4, IGFBP5, IGSF9, IKBIP, IKBKE, IL12A, IL1RAP, IL6R, ILK, INKA2, INO80D, INPP5E, INSYN2B,
INTS1, IPO13, IPO9, IQGAP2, IRAG1-AS1, IRAK2, IRAK4, IRF9, IRS1, ISG20, ITGA1, ITGA10, ITGA9, ITGB3, ITM2C, ITPK1, IVNS1ABP, IZUMO4, JADE1, JAK2, JRK, JUP, KANK1, KAT2B, KAT5,
KCNC1, KCNF1, KCNH1, KCNH4, KCNIP2, KCNJ11, KCNJ6, KCNK5, KCNT1, KCNV1, KCTD18, KCTD19, KCTD6, KCTD8, KDELR1, KDM1A, KDM3B, KHDC1, KHK, KIAA1191, KIAA1328, KIF20B, KIF21A, KIF22, KIF27,
KIF9-AS1, KIFAP3, KIFBP, KITLG, KIZ, KLHDC9, KLHL12, KPTN, KRTCAP2, L2HGDH, LAMA2, LAMA3, LAMB2, LAMC3, LAMTOR1, LCN10, LCN8, LENG1, LEO1, LGI4, LIMA1, LIMK2, LIN54, LIN7B, LINC00240,
LINC00254, LINC00460, LINC00466, LINC00482, LIPT1, LIX1, LMBR1, LMBR1L, LMBRD1, LMO1, LMTK2, LPGAT1, LPIN3, LRFN2, LRIF1, LRIG2, LRRC36, LRRC4C, LRRC59, LRRC71, LRRTM3, LSM11, LSM4, LUC7L2, LXN,
LY6K, LYPD6, LZIC, M6PR, MACROH2A2, MALL, MAML2, MANSC1, MAP2, MAP2K1, MAP2K7, MAP3K20, MAP3K5, MAP3K6, MAP4K2, MAP4K4, MAP4K5, MAP6D1, MAP7, MAPK14, MAPK1IP1L, MAPK8IP3, MAPKAPK3, MAPKBP1, MAPT,
MARCHF2, MARCHF3, MARCHF5, MARCHF7, MARK2P9, MAST1, MASTL, MAT2A, MAT2B, MATK, MAU2, MB, MBD1, MBLAC2, MCF2L, MCM10, MCM3, MCM3AP-AS1, MDC1, MDM2, MDP1, MEAF6, MED12L, MED17, MED20,
MED23, MED4, MEGF8, MELTF, MELTF-AS1, MEST, MESTIT1, METAP1, METTL21A, METTL2A, METTL2B, METTL5, MFNG, MFSD8, MGA, MGAT2, MGRN1, MICAL1, MICAL3, MIDN, MIEN1, MIF, MIF4GD, MILIP, MINDY2,
MIPEP, MIPOL1, MIR100HG, MIR1238, MIR1245B, MIR130A, MIR1322, MIR138-1, MIR145, MIR152, MIR155HG, MIR184, MIR1915, MIR22, MIR3124, MIR3185, MIR3189, MIR3199-2, MIR330, MIR3648-1, MIR365A, MIR3939, MIR4323, MIR449C, MIR4500HG,
MIR4505, MIR4521, MIR4664, MIR4686, MIR484, MIR663A, MIR9-1, MIR99AHG, MIRLET7I, MIS18BP1, MKNK1, MKNK2, MKS1, MLF2, MLLT10P1, MLLT11, MMAA, MMACHC, MMP10, MMP14, MND1, MOB1A, MOB3A, MOB3B, MOGS,
MORF4L2, MORN4, MPP2, MREG, MRGPRF, MRPL11, MRPL17, MRPL34, MRPL38, MRPL39, MRPL41, MRPL42, MRPL58, MRPS12, MRPS2, MRPS30, MRPS33, MRPS34, MS4A15, MSL3, MT1DP, MTDH, MTERF1, MTHFD1L, MTMR6,
MTMR9, MTNR1A, MUS81, MYBBP1A, MYBL1, MYC, MYCL, MYH7B, MYLIP, MYO18A, MYO1B, MYO1D, MYOF, MYSM1, MZT2A, MZT2B, N4BP2, N4BP2L2, NAA20, NAAA, NABP2, NADK2, NAE1, NAP1L1, NAPB,
NBL1, NBN, NBPF10, NCBP2, NCEH1, NCKAP1, NCKIPSD, NCOA3, NCOA4, NCOR1, NDE1, NDST3, NDUFA6, NDUFAB1, NDUFAF4, NDUFB10, NDUFB11, NDUFB7, NDUFV1, NECAP2, NEDD4, NEFL, NEK5, NELFA, NEMF,
NEURL3, NEXN, NFATC2, NFE2L2, NFKBIL1, NFS1, NFU1, NHLRC1, NHS, NHSL3, NID1, NIP7, NIPAL1, NIPAL3, NIPSNAP2, NKIRAS1, NLE1, NLRX1, NMB, NME1, NME1-NME2, NME9, NMT2, NMUR1, NOB1,
NOC3L, NOL11, NOL7, NOL9, NOM1, NOP10, NOXA1, NPPC, NPY1R, NR2C1, NR2F1-AS1, NR4A3, NR6A1, NRARP, NRG2, NRN1, NRTN, NSG2, NSMCE4A, NT5C, NTAN1, NTHL1, NTRK2, NUAK2, NUCKS1,
NUDCD3, NUDT17, NUDT22, NUDT3, NUP43, NUS1, NXPH3, OCA2, OCRL, ODAD1, ODAD3, ODAD4, OLFML2A, OLFML3, OMA1, OPA1, OR2L13, ORC2, OS9, OSBPL3, OSBPL7, OSGEPL1, OSTC, OTUD3, OVCA2,
OXR1, OXTR, P2RX4, P2RY2, P4HA1, P4HTM, PABIR1, PABPC4, PAFAH2, PAG1, PAIP2, PAK6, PALM2AKAP2, PALM3, PAN2, PANK2, PARK7, PARL, PARM1, PARP1, PARP16, PARP3, PATZ1, PAXBP1, PBLD,
PBXIP1, PCBP2, PCCB, PCDHA13, PCDHA3, PCDHA8, PCDHAC1, PCDHB10, PCDHB13, PCDHB15, PCDHB18P, PCDHB3, PCDHB4, PCDHB5, PCDHB7, PCDHB9, PCDHGA10, PCDHGA11, PCDHGA12, PCDHGA2, PCDHGA3, PCDHGA4, PCDHGA5, PCDHGA6, PCDHGA7,
PCDHGA9, PCDHGB1, PCDHGB2, PCDHGB3, PCDHGB4, PCDHGB6, PCDHGB7, PCDHGC3, PCGF5, PCK2, PCNA, PCNX1, PCP4, PCSK7, PCTP, PDCD11, PDCL3, PDE3B, PDE4A, PDE5A, PDGFD, PDGFRL, PDK2, PDRG1, PDS5A,
PDS5B, PDSS2, PDZD9, PEG10, PEX1, PF4V1, PFDN4, PGAM1, PGBD2, PHAX, PHKG1, PHLDA1, PHTF2, PIERCE2, PIGC, PIGH, PIGO, PIH1D2, PIK3IP1, PIN1, PINK1, PIP5K1C, PIR, PKHD1, PKIG,
PKN3, PKNOX2, PLCB2, PLCB3, PLEKHA6, PLEKHA8P1, PLEKHB2, PLEKHG2, PLEKHJ1, PLK1, PLK2, PLPP3, PLPP6, PLSCR3, PLXNB3, PMPCB, PMS2P4, PMVK, PNPLA4, PODNL1, POFUT3, POLDIP3, POLG2, POLM, POLR1A,
POLR1F, POLR2C, POLR2D, POLR2H, POLR2J, POLR2J2, POLR2J3, POLR2J4, POLR3A, POLR3B, POLR3E, POLR3G, POMT2, PON3, POU2F1, POU6F1, PPA2, PPARD, PPIB, PPIF, PPIL4, PPIL6, PPM1F, PPM1H, PPP1R12A,
PPP1R14A, PPP1R21, PPP1R37, PPP1R3C, PPP1R3D, PPP1R42, PPP1R9A, PPP2CB, PPP2R2A, PPP4R3B, PPP6C, PRAME, PRDM1, PRDX5, PRECSIT, PRELID1, PRICKLE3, PRKAA1, PRKAB1, PRKAB2, PRKAG1, PRKCG, PRKCQ, PRKCSH, PRMT3,
PRNT, PRPF18, PRPF40B, PRPF6, PRPSAP1, PRR14, PRR23B, PRR23C, PRRC2C, PRSS12, PRSS30P, PRSS48, PRSS50, PSMA1, PSMB7, PSMC3IP, PSMC4, PSMC5, PSMD1, PSMD11, PSMD3, PSMD6, PSMD8, PSMD9, PTBP3,
PTCD3, PTGER1, PTGS2, PTK2, PTPN14, PTPN18, PTPN9, PTPRE, PTPRK, PTPRU, PUS7L, PXN, PXYLP1, PYGO2, QDPR, QSER1, R3HCC1, RAB11A, RAB12, RAB14, RAB1A, RAB24, RAB2B, RAB32, RAB3IP,
RAB8A, RABAC1, RABGGTA, RAD51D, RAD52, RADIL, RAI1, RALB, RALGAPA1, RALGAPB, RAPGEF3, RARS1, RASGEF1C, RASGRP1, RAX, RBBP6, RBL1, RBM10, RBM15, RBM15B, RBM17, RBM19, RBM22, RBM24, RBM39,
RBM45, RBM48, RBPJL, RCAN2, RCOR2, RCOR3, RDH10, REEP5, RELT, REPS1, RERG, RETREG3, REXO1, REXO2, RFC2, RFFL, RGMB, RGPD5, RGPD8, RGS9, RHCG, RHOC, RHOJ, RHOT1, RHOT2,
RIF1, RIGI, RIIAD1, RILPL1, RIN1, RIN2, RINT1, RIOK1, RMDN1, RND3, RNF123, RNF135, RNF141, RNF144A, RNF146, RNF150, RNF152, RNF214, RNF215, RNF216, RNF216P1, RNF217-AS1, RNF224, RNF39, RNF43,
RNF7, RNLS, RNU12, RNU4ATAC, ROBO4, ROM1, ROMO1, ROR1, ROR2, RP9, RP9P, RPGR, RPIA, RPL10A, RPL10L, RPL11, RPL15, RPL23AP82, RPL26, RPL26L1, RPL27, RPL29, RPL32, RPL32P3, RPL36,
RPL36A, RPL36A-HNRNPH2, RPL38, RPL39L, RPL5, RPLP0, RPP14, RPP40, RPRM, RPS14, RPS15, RPS19, RPS20, RPS26, RPS3A, RPS4X, RPS6KA5, RPSA, RRAGA, RRP1, RRP8, RRP9, RRS1, RSAD1, RSBN1L,
RSF1, RSPH3, RSPH4A, RTN3, RTN4R, RUFY2, RUFY4, RUSC2, RWDD3, S100A1, SAAL1, SACK1D, SACK1H, SAE1, SARAF, SAT1, SATB2, SCAF11, SCAF8, SCAI, SCAMP1, SCAP, SCARA5, SCARNA2, SCARNA20,
SCG2, SCN2A, SCN3A, SCN8A, SCNN1G, SCO1, SCO2, SCRN2, SDC1, SDHA, SDHAP3, SEC14L1, SEC24B, SEC62, SECISBP2L, SELENOM, SELENOT, SELL, SEMA3G, SEPHS2, SEPTIN2, SERPINB1, SETD1A, SETD2, SETDB2,
SF3A3, SFI1, SFN, SFR1, SGCE, SGCZ, SGPL1, SGPP1, SGSM3, SGTA, SH3BGRL3, SH3GL1, SH3GLB1, SH3GLB2, SH3PXD2A, SH3RF1, SHC4, SIK2, SIPA1, SIRT4, SIRT5, SKIC3, SLAIN2, SLC12A2, SLC13A5,
SLC14A2, SLC16A14, SLC16A9, SLC19A1, SLC1A4, SLC20A1, SLC25A22, SLC25A37, SLC25A38, SLC25A4, SLC25A42, SLC25A44, SLC25A45, SLC25A48, SLC25A5-AS1, SLC25A51, SLC26A6, SLC27A2, SLC29A3, SLC30A4, SLC30A5, SLC30A9, SLC31A2, SLC33A2, SLC35B2,
SLC35B4, SLC35E2B, SLC35F3, SLC36A1, SLC37A4, SLC38A10, SLC38A4, SLC39A1, SLC39A13, SLC39A8, SLC48A1, SLC4A8, SLC5A10, SLC60A2, SLC61A1, SLC6A15, SLC6A6, SLC7A6, SLC9A1, SLC9A4, SLC9A8, SMARCC2, SMARCD1, SMCP, SMPD2,
SMTNL2, SNAI1, SNAI2, SNAPC5, SNAPIN, SNAR-F, SNAR-G1, SNAR-G2, SNAR-H, SNAR-I, SNHG11, SNHG20, SNHG7, SNORA17A, SNORD111B, SNORD115-47, SNORD116-3, SNORD116-9, SNORD1C, SNRPD1, SNRPE, SNX13, SNX16, SNX17, SNX18,
SNX19, SOCS1, SOCS2, SORCS2, SORL1, SORT1, SPAG17, SPAST, SPATA17, SPATA20, SPATA2L, SPATS2, SPECC1, SPEF1, SPEF2, SPG11, SPO11, SPOCD1, SPOCK1, SPRY4, SPRYD4, SPRYD7, SPTB, SPTSSB, SRD5A3,
SRF, SRGAP3, SRP9, SRRM3, SRSF10, SRSF4, SRSF8, SRSF9, SRXN1, SSBP1, ST13, ST3GAL5, ST6GAL1, ST6GALNAC2, STAG1, STAG2, STAG3L4, STAM2, STARD10, STARD7, STAU2, STEAP1, STEAP1B, STEAP2, STIM2,
STIP1, STK17A, STK39, STK4, STOML1, STX10, STX11, STX2, STXBP3, STYK1, SUDS3, SUFU, SUGP1, SUGT1, SUGT1P3, SULF2, SUPT3H, SV2B, SVIL, SVIP, SWAP70, SYCE3, SYCP2L, SYNJ2, SYNM,
SYNRG, SYS1, SYS1-DBNDD2, TAB1, TACR1, TADA2B, TAF12, TAF13, TAF15, TAF1B, TAF1C, TAF1D, TAFA2, TAMM41, TBC1D21, TBC1D25, TBPL1, TBX1, TBX21, TBX3, TBX6, TCAM1P, TCERG1, TCF12, TCHP,
TCTN3, TDP2, TDRD7, TEC, TEF, TEN1, TEN1-CDK3, TEX261, TFAM, TFPI2, TGFA, TGFB1, TGFB2, TGM2, THAP11, THAP2, THAP8, THEM4, THOC2, THOC5, TIMCC, TIPARP, TIPARP-AS1, TIPRL, TK1,
TLCD1, TLE3, TLL2, TLR1, TLR10, TLR5, TLR6, TM2D3, TM7SF3, TMBIM1, TMBIM4, TMBIM6, TMC5, TMC7, TMCO1, TMCO4, TMCO6, TMEM106A, TMEM106C, TMEM116, TMEM128, TMEM134, TMEM170A, TMEM179B, TMEM184A,
TMEM185B, TMEM192, TMEM201, TMEM219, TMEM221, TMEM272, TMEM44, TMEM50B, TMEM51, TMEM65, TMOD4, TMT1B, TMTC4, TMX4, TNFAIP3, TNFRSF11A, TNFRSF21, TNIK, TNIP2, TNR, TNS1, TOMM20L, TOMM22, TOMM40L, TOMM6,
TONSL, TOR2A, TOX4, TP53, TP53BP1, TP53BP2, TP53I11, TPD52L1, TPGS2, TPH2, TPPP3, TPR, TPRA1, TPST1, TPTE2P6, TRADD, TRAF6, TRAM1, TRAM2, TRAPPC12, TRAPPC3, TRAPPC5, TRAPPC6A, TREX1, TRHDE,
TRIB3, TRIM14, TRIM3, TRIOBP, TRPC4AP, TRPT1, TSC2, TSFM, TSLIG3C, TSPAN17, TSPAN6, TSSK3, TTC13, TTC21B, TTC22, TTC31, TTC33, TTC5, TTC7B, TTF2, TTLL4, TTPAL, TTYH1, TUBB2A, TUBBP5,
TUBG1, TUFM, TWF1, TWSG1, TXNRD1, TYSND1, TYW5, U2AF1, U2AF2, UBA6, UBA6-DT, UBAC1, UBE2A, UBE2G1, UBE2L6, UBE2O, UBE2Q2P1, UBE3D, UBE4B, UBFD1, UBQLN2, UBQLN4, UBR2, UBR7, UBTD2,
UBXN2B, UBXN4, ULBP3, ULK3, UNC5CL, UQCRC1, UQCRQ, USP15, USP2, USP21, USP42, USP47, USP53, UTP23, UTP25, UTP3, UTP6, VAV1, VCF2, VDR, VEZT, VGLL3, VIRMA, VPS13C, VPS13D,
VPS18, VPS25, VPS36, VPS37D, VPS45, VPS4A, VPS8, VTA1, VTI1A, WDR19, WDR41, WDR62, WDR70, WDR82, WDR89, WFDC10A, WIF1, WIPF2, WNT1, WRNIP1, XKR8, XPNPEP3, XTBD1, XXYLT1, XYLB,
YDJC, YJU2, YKT6, YLPM1, YME1L1, YTHDC2, YTHDF2, ZBBX, ZBED3, ZBTB11, ZBTB33, ZBTB34, ZBTB39, ZBTB42, ZBTB45, ZC3H10, ZC3H12C, ZC3H12D, ZC3H13, ZC3H7A, ZC3H7B, ZC4H2, ZCCHC4, ZDHHC1, ZDHHC13,
ZDHHC18, ZDHHC5, ZDHHC6, ZDHHC8BP, ZEB1, ZEB2, ZFAND4, ZFC3H1, ZFP36L1, ZFP64, ZFYVE9, ZNF114, ZNF134, ZNF180, ZNF212, ZNF219, ZNF221, ZNF236, ZNF25, ZNF256, ZNF266, ZNF268, ZNF280B, ZNF282, ZNF3,
ZNF337, ZNF34, ZNF341, ZNF346, ZNF354A, ZNF398, ZNF417, ZNF425, ZNF438, ZNF460, ZNF462, ZNF491, ZNF502, ZNF511, ZNF525, ZNF548, ZNF551, ZNF554, ZNF555, ZNF559, ZNF559-ZNF177, ZNF560, ZNF568, ZNF582, ZNF593,
ZNF594, ZNF607, ZNF611, ZNF620, ZNF638, ZNF655, ZNF674, ZNF691, ZNF697, ZNF702P, ZNF746, ZNF761, ZNF765, ZNF767P, ZNF772, ZNF783, ZNF785, ZNF786, ZNF814, ZNF829, ZNF833P, ZNF843, ZNHIT2, ZNHIT6, ZNRD2,
ZRANB2, ZSCAN12, ZW10, ZYG11A

Experiment (factor, cell type, genome): CTCF FIBROBLASTOFFORESKIN HG19
